Organism: Homo sapiens
Source: Harmonizome dataset COSMIC Cell Line Gene CNV Profiles
Set type: cell line
Association: gene-cell line associations by copy number variation of gene across cell lines
Measurement: copy number variation by microarray

High copy number (27):
SBSPON TERF1 LOC100130301 MARCHF11 RETREG1 ZNF622 MYO10 DNAH5 ANKH OTULINL LOC100130744 MIR4637 TRIO FBXL7 MIR1206 MIR1208 MIR1205 MIR1207 LINC02912 CCAT1 POU5F1B CTNND2 CDH18 CDH12 GUSBP1
MIR1204 PVT1

Low copy number (5):
- OR4F5 (olfactory receptor family 4 subfamily F member 5)
- OR4C11 (olfactory receptor family 4 subfamily C member 11)
- HLA-H (major histocompatibility complex, class I, H (pseudogene))
- HLA-J (major histocompatibility complex, class I, J (pseudogene))
- HCG4B (HLA complex group 4B)

Gene set: HCC-44
